microRNA set: peptidyl-prolyl cis-trans isomerase activity (GO:0003755)
Species: Homo sapiens
Database: miEAA, GO Annotations indirect mature

microRNAs (687):
hsa-let-7a-3p hsa-let-7a-5p hsa-let-7b-3p hsa-let-7b-5p hsa-let-7c-5p hsa-let-7e-5p hsa-let-7f-1-3p hsa-let-7f-2-3p hsa-let-7g-5p hsa-miR-1-3p hsa-miR-100-5p hsa-miR-103a-3p hsa-miR-103b hsa-miR-106a-3p hsa-miR-106b-3p hsa-miR-106b-5p hsa-miR-107 hsa-miR-1180-5p hsa-miR-1182 hsa-miR-1184 hsa-miR-1185-1-3p hsa-miR-1185-2-3p hsa-miR-1185-5p hsa-miR-1200 hsa-miR-1202
hsa-miR-1206 hsa-miR-122-5p hsa-miR-1226-3p hsa-miR-1227-3p hsa-miR-1231 hsa-miR-1236-5p hsa-miR-124-3p hsa-miR-1243 hsa-miR-1249-5p hsa-miR-1250-3p hsa-miR-1252-5p hsa-miR-1253 hsa-miR-1255a hsa-miR-1255b-5p hsa-miR-125b-5p hsa-miR-126-5p hsa-miR-1260b hsa-miR-1263 hsa-miR-1275 hsa-miR-1277-5p hsa-miR-1279 hsa-miR-128-3p hsa-miR-1281 hsa-miR-1284 hsa-miR-1294
hsa-miR-1303 hsa-miR-1304-3p hsa-miR-1307-3p hsa-miR-130a-3p hsa-miR-130a-5p hsa-miR-130b-3p hsa-miR-132-3p hsa-miR-1321 hsa-miR-1343-3p hsa-miR-1343-5p hsa-miR-137-3p hsa-miR-140-5p hsa-miR-142-5p hsa-miR-143-5p hsa-miR-144-3p hsa-miR-146a-5p hsa-miR-146b-5p hsa-miR-1470 hsa-miR-147a hsa-miR-149-3p hsa-miR-149-5p hsa-miR-150-5p hsa-miR-151a-5p hsa-miR-151b hsa-miR-15a-5p
hsa-miR-15b-5p hsa-miR-16-2-3p hsa-miR-16-5p hsa-miR-17-3p hsa-miR-181a-5p hsa-miR-181b-5p hsa-miR-181c-5p hsa-miR-181d-3p hsa-miR-181d-5p hsa-miR-1827 hsa-miR-183-5p hsa-miR-184 hsa-miR-185-3p hsa-miR-185-5p hsa-miR-186-3p hsa-miR-186-5p hsa-miR-18a-3p hsa-miR-18a-5p hsa-miR-190a-3p hsa-miR-191-5p hsa-miR-1910-3p hsa-miR-1911-3p hsa-miR-1914-3p hsa-miR-193a-3p hsa-miR-193a-5p
hsa-miR-193b-3p hsa-miR-195-3p hsa-miR-195-5p hsa-miR-197-3p hsa-miR-1976 hsa-miR-199a-5p hsa-miR-199b-5p hsa-miR-200b-3p hsa-miR-200c-3p hsa-miR-203b-5p hsa-miR-2052 hsa-miR-206 hsa-miR-21-5p hsa-miR-211-3p hsa-miR-2115-3p hsa-miR-216a-3p hsa-miR-218-2-3p hsa-miR-218-5p hsa-miR-22-3p hsa-miR-223-5p hsa-miR-2276-3p hsa-miR-2278 hsa-miR-2392 hsa-miR-23a-3p hsa-miR-23a-5p
hsa-miR-23b-3p hsa-miR-23b-5p hsa-miR-23c hsa-miR-24-3p hsa-miR-2467-3p hsa-miR-25-3p hsa-miR-2681-5p hsa-miR-26a-5p hsa-miR-26b-5p hsa-miR-27a-3p hsa-miR-27b-3p hsa-miR-28-5p hsa-miR-2861 hsa-miR-296-5p hsa-miR-29b-1-5p hsa-miR-29b-3p hsa-miR-301a-3p hsa-miR-301b-3p hsa-miR-302c-5p hsa-miR-3065-3p hsa-miR-3074-3p hsa-miR-3074-5p hsa-miR-30a-5p hsa-miR-30c-1-3p hsa-miR-30c-2-3p
hsa-miR-31-3p hsa-miR-31-5p hsa-miR-3120-3p hsa-miR-3120-5p hsa-miR-3124-3p hsa-miR-3125 hsa-miR-3129-3p hsa-miR-3133 hsa-miR-3136-5p hsa-miR-3139 hsa-miR-3140-3p hsa-miR-3140-5p hsa-miR-3144-3p hsa-miR-3148 hsa-miR-3150a-3p hsa-miR-3150b-3p hsa-miR-3151-5p hsa-miR-3156-3p hsa-miR-3156-5p hsa-miR-3161 hsa-miR-3163 hsa-miR-3166 hsa-miR-3169 hsa-miR-3175 hsa-miR-3176
hsa-miR-3179 hsa-miR-3184-5p hsa-miR-3190-3p hsa-miR-3190-5p hsa-miR-3192-5p hsa-miR-3194-5p hsa-miR-32-3p hsa-miR-32-5p hsa-miR-3200-3p hsa-miR-3202 hsa-miR-320a-3p hsa-miR-320b hsa-miR-323a-5p hsa-miR-324-3p hsa-miR-324-5p hsa-miR-326 hsa-miR-328-3p hsa-miR-329-3p hsa-miR-330-3p hsa-miR-331-3p hsa-miR-335-5p hsa-miR-338-5p hsa-miR-33a-3p hsa-miR-33a-5p hsa-miR-33b-5p
hsa-miR-340-5p hsa-miR-342-3p hsa-miR-342-5p hsa-miR-34a-5p hsa-miR-3605-5p hsa-miR-3606-3p hsa-miR-361-3p hsa-miR-361-5p hsa-miR-3612 hsa-miR-3613-3p hsa-miR-3616-5p hsa-miR-362-3p hsa-miR-362-5p hsa-miR-3622a-3p hsa-miR-3622a-5p hsa-miR-3622b-3p hsa-miR-363-3p hsa-miR-363-5p hsa-miR-3654 hsa-miR-3658 hsa-miR-3663-5p hsa-miR-3664-3p hsa-miR-3664-5p hsa-miR-3666 hsa-miR-367-3p
hsa-miR-3672 hsa-miR-3675-3p hsa-miR-3677-5p hsa-miR-3679-5p hsa-miR-3681-3p hsa-miR-3688-5p hsa-miR-369-3p hsa-miR-3692-5p hsa-miR-374a-5p hsa-miR-374b-5p hsa-miR-375-3p hsa-miR-377-5p hsa-miR-378a-5p hsa-miR-3907 hsa-miR-3915 hsa-miR-3916 hsa-miR-3922-3p hsa-miR-3925-5p hsa-miR-3926 hsa-miR-3928-3p hsa-miR-3944-5p hsa-miR-3972 hsa-miR-3973 hsa-miR-3976 hsa-miR-410-3p
hsa-miR-421 hsa-miR-423-3p hsa-miR-423-5p hsa-miR-424-5p hsa-miR-4252 hsa-miR-4257 hsa-miR-4261 hsa-miR-4262 hsa-miR-4270 hsa-miR-4271 hsa-miR-4272 hsa-miR-4274 hsa-miR-4278 hsa-miR-4282 hsa-miR-429 hsa-miR-4295 hsa-miR-4299 hsa-miR-4300 hsa-miR-4301 hsa-miR-4302 hsa-miR-4306 hsa-miR-431-5p hsa-miR-4310 hsa-miR-4311 hsa-miR-4316
hsa-miR-4320 hsa-miR-4324 hsa-miR-4327 hsa-miR-4328 hsa-miR-433-3p hsa-miR-4418 hsa-miR-4422 hsa-miR-4423-3p hsa-miR-4423-5p hsa-miR-4426 hsa-miR-4434 hsa-miR-4438 hsa-miR-4439 hsa-miR-4441 hsa-miR-4443 hsa-miR-4446-3p hsa-miR-4447 hsa-miR-4456 hsa-miR-4460 hsa-miR-4463 hsa-miR-4468 hsa-miR-4471 hsa-miR-4472 hsa-miR-4476 hsa-miR-4477a
hsa-miR-4481 hsa-miR-4485-5p hsa-miR-4486 hsa-miR-4487 hsa-miR-4492 hsa-miR-4494 hsa-miR-4496 hsa-miR-4498 hsa-miR-4501 hsa-miR-4502 hsa-miR-4504 hsa-miR-4505 hsa-miR-4510 hsa-miR-4516 hsa-miR-4519 hsa-miR-451b hsa-miR-4524a-3p hsa-miR-4524b-3p hsa-miR-4525 hsa-miR-4537 hsa-miR-454-3p hsa-miR-455-3p hsa-miR-455-5p hsa-miR-4635 hsa-miR-4640-5p
hsa-miR-4643 hsa-miR-4644 hsa-miR-4647 hsa-miR-4649-5p hsa-miR-4651 hsa-miR-4655-5p hsa-miR-466 hsa-miR-4662a-3p hsa-miR-4662a-5p hsa-miR-4662b hsa-miR-4664-5p hsa-miR-4665-5p hsa-miR-4666a-5p hsa-miR-4667-3p hsa-miR-4668-3p hsa-miR-4668-5p hsa-miR-4670-3p hsa-miR-4675 hsa-miR-4678 hsa-miR-4684-5p hsa-miR-4688 hsa-miR-4693-3p hsa-miR-4695-3p hsa-miR-4699-3p hsa-miR-4700-5p
hsa-miR-4701-5p hsa-miR-4704-5p hsa-miR-4708-5p hsa-miR-4710 hsa-miR-4716-3p hsa-miR-4722-3p hsa-miR-4723-5p hsa-miR-4725-3p hsa-miR-4726-5p hsa-miR-4728-5p hsa-miR-4729 hsa-miR-4733-5p hsa-miR-4738-3p hsa-miR-4739 hsa-miR-4740-5p hsa-miR-4741 hsa-miR-4745-5p hsa-miR-4756-5p hsa-miR-4768-3p hsa-miR-4768-5p hsa-miR-4772-3p hsa-miR-4773 hsa-miR-4775 hsa-miR-4778-5p hsa-miR-4779
hsa-miR-4781-3p hsa-miR-4781-5p hsa-miR-4784 hsa-miR-4786-5p hsa-miR-4787-5p hsa-miR-4789-3p hsa-miR-4789-5p hsa-miR-4793-3p hsa-miR-4795-3p hsa-miR-4795-5p hsa-miR-4797-5p hsa-miR-4802-3p hsa-miR-4804-5p hsa-miR-484 hsa-miR-486-3p hsa-miR-490-3p hsa-miR-491-5p hsa-miR-496 hsa-miR-497-3p hsa-miR-497-5p hsa-miR-4999-5p hsa-miR-5001-5p hsa-miR-5003-5p hsa-miR-5007-3p hsa-miR-5007-5p
hsa-miR-500a-3p hsa-miR-500a-5p hsa-miR-500b-5p hsa-miR-501-5p hsa-miR-5010-3p hsa-miR-5010-5p hsa-miR-5011-5p hsa-miR-504-3p hsa-miR-504-5p hsa-miR-505-5p hsa-miR-508-5p hsa-miR-509-3-5p hsa-miR-509-5p hsa-miR-5090 hsa-miR-510-3p hsa-miR-510-5p hsa-miR-511-3p hsa-miR-511-5p hsa-miR-512-5p hsa-miR-513a-3p hsa-miR-513a-5p hsa-miR-513c-3p hsa-miR-5186 hsa-miR-5187-5p hsa-miR-5194
hsa-miR-5197-3p hsa-miR-5197-5p hsa-miR-519a-3p hsa-miR-519b-3p hsa-miR-519c-3p hsa-miR-520d-5p hsa-miR-520g-3p hsa-miR-520h hsa-miR-525-3p hsa-miR-539-5p hsa-miR-541-5p hsa-miR-542-3p hsa-miR-543 hsa-miR-544a hsa-miR-544b hsa-miR-548a-3p hsa-miR-548aa hsa-miR-548ac hsa-miR-548ao-5p hsa-miR-548ap-3p hsa-miR-548ar-3p hsa-miR-548at-3p hsa-miR-548at-5p hsa-miR-548av-3p hsa-miR-548ax
hsa-miR-548ay-3p hsa-miR-548az-3p hsa-miR-548bb-3p hsa-miR-548c-3p hsa-miR-548d-3p hsa-miR-548e-3p hsa-miR-548f-3p hsa-miR-548h-3p hsa-miR-548p hsa-miR-548q hsa-miR-548s hsa-miR-548t-3p hsa-miR-548u hsa-miR-548v hsa-miR-548z hsa-miR-550b-2-5p hsa-miR-551b-5p hsa-miR-552-5p hsa-miR-5582-3p hsa-miR-5582-5p hsa-miR-5583-5p hsa-miR-5584-5p hsa-miR-5589-5p hsa-miR-5590-3p hsa-miR-5591-5p
hsa-miR-561-3p hsa-miR-561-5p hsa-miR-562 hsa-miR-5680 hsa-miR-5681a hsa-miR-5689 hsa-miR-5690 hsa-miR-5692b hsa-miR-5692c hsa-miR-5693 hsa-miR-5696 hsa-miR-5698 hsa-miR-570-3p hsa-miR-5703 hsa-miR-572 hsa-miR-573 hsa-miR-574-3p hsa-miR-574-5p hsa-miR-577 hsa-miR-5787 hsa-miR-579-3p hsa-miR-580-5p hsa-miR-584-5p hsa-miR-588 hsa-miR-589-5p
hsa-miR-599 hsa-miR-603 hsa-miR-606 hsa-miR-6068 hsa-miR-6077 hsa-miR-608 hsa-miR-6085 hsa-miR-6086 hsa-miR-6090 hsa-miR-610 hsa-miR-6127 hsa-miR-6128 hsa-miR-6129 hsa-miR-613 hsa-miR-6130 hsa-miR-6131 hsa-miR-6133 hsa-miR-615-3p hsa-miR-615-5p hsa-miR-625-5p hsa-miR-626 hsa-miR-630 hsa-miR-642a-3p hsa-miR-642b-3p hsa-miR-6499-3p
hsa-miR-650 hsa-miR-6501-3p hsa-miR-6501-5p hsa-miR-6507-3p hsa-miR-6507-5p hsa-miR-6508-3p hsa-miR-651-3p hsa-miR-6511a-5p hsa-miR-6512-3p hsa-miR-6515-5p hsa-miR-6516-3p hsa-miR-6516-5p hsa-miR-660-3p hsa-miR-661 hsa-miR-664b-3p hsa-miR-665 hsa-miR-6718-5p hsa-miR-6720-5p hsa-miR-6721-5p hsa-miR-6726-5p hsa-miR-6727-3p hsa-miR-6729-5p hsa-miR-6731-5p hsa-miR-6732-5p hsa-miR-6734-5p
hsa-miR-6735-3p hsa-miR-6737-5p hsa-miR-6738-5p hsa-miR-6742-3p hsa-miR-6742-5p hsa-miR-6743-5p hsa-miR-6745 hsa-miR-6747-3p hsa-miR-6747-5p hsa-miR-6750-5p hsa-miR-6752-3p hsa-miR-6752-5p hsa-miR-6754-5p hsa-miR-6760-5p hsa-miR-6763-5p hsa-miR-6768-3p hsa-miR-6771-3p hsa-miR-6775-5p hsa-miR-6776-5p hsa-miR-6777-3p hsa-miR-6778-3p hsa-miR-6780b-5p hsa-miR-6782-5p hsa-miR-6783-3p hsa-miR-6783-5p
hsa-miR-6784-5p hsa-miR-6785-5p hsa-miR-6787-3p hsa-miR-6788-5p hsa-miR-6791-3p hsa-miR-6794-5p hsa-miR-6795-3p hsa-miR-6796-5p hsa-miR-6797-5p hsa-miR-6801-3p hsa-miR-6802-3p hsa-miR-6805-5p hsa-miR-6809-3p hsa-miR-6810-3p hsa-miR-6811-3p hsa-miR-6812-5p hsa-miR-6813-5p hsa-miR-6816-3p hsa-miR-6818-5p hsa-miR-6819-5p hsa-miR-6822-5p hsa-miR-6825-5p hsa-miR-6826-3p hsa-miR-6827-5p hsa-miR-6829-3p
hsa-miR-6830-5p hsa-miR-6833-3p hsa-miR-6833-5p hsa-miR-6835-3p hsa-miR-6838-5p hsa-miR-6842-5p hsa-miR-6843-3p hsa-miR-6845-3p hsa-miR-6848-3p hsa-miR-6849-3p hsa-miR-6852-5p hsa-miR-6853-3p hsa-miR-6859-5p hsa-miR-6864-3p hsa-miR-6864-5p hsa-miR-6867-5p hsa-miR-6870-3p hsa-miR-6870-5p hsa-miR-6871-5p hsa-miR-6873-5p hsa-miR-6875-3p hsa-miR-6876-3p hsa-miR-6876-5p hsa-miR-6878-5p hsa-miR-6880-5p
hsa-miR-6883-3p hsa-miR-6883-5p hsa-miR-6885-3p hsa-miR-6887-3p hsa-miR-6890-5p hsa-miR-7-5p hsa-miR-708-5p hsa-miR-7106-5p hsa-miR-7110-5p hsa-miR-7111-5p hsa-miR-7114-3p hsa-miR-7114-5p hsa-miR-7152-5p hsa-miR-7153-5p hsa-miR-7157-5p hsa-miR-7161-5p hsa-miR-744-3p hsa-miR-744-5p hsa-miR-7515 hsa-miR-758-5p hsa-miR-760 hsa-miR-762 hsa-miR-765 hsa-miR-766-3p hsa-miR-766-5p
hsa-miR-767-5p hsa-miR-7703 hsa-miR-7704 hsa-miR-7847-3p hsa-miR-7851-3p hsa-miR-7856-5p hsa-miR-7977 hsa-miR-7978 hsa-miR-8055 hsa-miR-8059 hsa-miR-8060 hsa-miR-8063 hsa-miR-8066 hsa-miR-8080 hsa-miR-8085 hsa-miR-8087 hsa-miR-8485 hsa-miR-873-3p hsa-miR-873-5p hsa-miR-874-3p hsa-miR-875-5p hsa-miR-876-3p hsa-miR-877-3p hsa-miR-888-3p hsa-miR-889-3p
hsa-miR-891b hsa-miR-920 hsa-miR-92a-3p hsa-miR-92b-3p hsa-miR-93-3p hsa-miR-93-5p hsa-miR-939-3p hsa-miR-939-5p hsa-miR-943 hsa-miR-98-3p hsa-miR-99a-5p hsa-miR-99b-3p
